Organism: Homo sapiens
Source: miEAA, miRPathDB GO Biological process mature

microRNAs (8):
- hsa-miR-126-3p
- hsa-miR-708-5p
- hsa-miR-200b-3p
- hsa-miR-378a-3p
- hsa-miR-429
- hsa-miR-125b-5p
- hsa-miR-200c-3p
- hsa-miR-184

microRNA set: positive regulation of glycogen biosynthetic process
